# hypoxanthine metabolic process

Organism: Aspergillus nidulans FGSC A4
Source: Gene Ontology annotations
Aspect: biological process
Evidence codes: IBA biological aspect of ancestor

The chemical reactions and pathways involving hypoxanthine, 6-hydroxy purine, an intermediate in the degradation of adenylate. Its ribonucleoside is known as inosine and its ribonucleotide as inosinate.

Genes annotated directly (1):
- ANIA_06993 (xanthine phosphoribosyltransferase): involved in, IBA

Further genes annotated to more specific terms (1):
- aah1 (adenine deaminase nadA)

Identifier: GO:0046100
Synonyms: hypoxanthine metabolism
Parent terms: is a purine nucleobase metabolic process
Child terms with annotated genes: hypoxanthine biosynthetic process (1)
